Organism: Homo sapiens
Source: TFLink, small- and large-scale evidence (part 1 of 5)

Targets (15475):
A1BG, A1CF, A2M, A2ML1, A4GALT, AAAS, AACS, AADACL2, AADACL4, AADAT, AAGAB, AAK1, AAMDC, AAMP, AANAT, AAR2, AARD, AARS1, AARS2, AARSD1, AASDH, AASDHPPT, AASS, AATF, ABAT,
ABCA10, ABCA12, ABCA13, ABCA2, ABCA3, ABCA4, ABCA5, ABCA6, ABCA7, ABCA8, ABCA9, ABCB1, ABCB10, ABCB4, ABCB6, ABCB7, ABCB8, ABCB9, ABCC1, ABCC10, ABCC11, ABCC12, ABCC2, ABCC3, ABCC4,
ABCC5, ABCC6, ABCC9, ABCD1, ABCD2, ABCD3, ABCD4, ABCE1, ABCF1, ABCF2, ABCF3, ABCG1, ABCG2, ABCG4, ABCG5, ABCG8, ABHD1, ABHD10, ABHD11, ABHD12, ABHD13, ABHD14A, ABHD14A-ACY1, ABHD14B, ABHD15,
ABHD16A, ABHD17A, ABHD17B, ABHD17C, ABHD18, ABHD2, ABHD3, ABHD4, ABHD5, ABHD6, ABHD8, ABI1, ABI2, ABI3, ABI3BP, ABITRAM, ABL1, ABL2, ABLIM1, ABLIM2, ABLIM3, ABR, ABRACL, ABRAXAS1, ABRAXAS2,
ABT1, ABTB1, ABTB2, ABTB3, ACAA1, ACAA2, ACACA, ACACB, ACAD10, ACAD11, ACAD8, ACAD9, ACADM, ACADS, ACADSB, ACADVL, ACAN, ACAP1, ACAP2, ACAP3, ACAT1, ACAT2, ACBD3, ACBD4, ACBD5,
ACBD6, ACBD7, ACCS, ACD, ACE, ACE2, ACER2, ACER3, ACHE, ACIN1, ACKR1, ACKR2, ACKR3, ACKR4, ACLY, ACMSD, ACO1, ACO2, ACOT11, ACOT13, ACOT2, ACOT4, ACOT7, ACOT8, ACOT9,
ACOX1, ACOX2, ACOX3, ACOXL, ACP1, ACP2, ACP3, ACP5, ACP6, ACP7, ACRBP, ACSBG1, ACSBG2, ACSF2, ACSF3, ACSL1, ACSL3, ACSL4, ACSL5, ACSL6, ACSM1, ACSM3, ACSM4, ACSS2, ACSS3,
ACTA2, ACTB, ACTG1, ACTL6A, ACTL6B, ACTL8, ACTL9, ACTMAP, ACTN1, ACTN2, ACTN3, ACTN4, ACTR10, ACTR1A, ACTR1B, ACTR2, ACTR3, ACTR3B, ACTR3C, ACTR5, ACTR6, ACTR8, ACTRT3, ACVR1, ACVR1B,
ACVR1C, ACVR2A, ACVR2B, ACVRL1, ACY1, ACY3, ACYP1, ACYP2, ADA, ADA2, ADAM10, ADAM11, ADAM12, ADAM15, ADAM17, ADAM18, ADAM19, ADAM22, ADAM23, ADAM28, ADAM29, ADAM32, ADAM9, ADAMTS1, ADAMTS10,
ADAMTS13, ADAMTS14, ADAMTS15, ADAMTS16, ADAMTS17, ADAMTS18, ADAMTS19, ADAMTS2, ADAMTS20, ADAMTS3, ADAMTS4, ADAMTS5, ADAMTS6, ADAMTSL1, ADAMTSL2, ADAMTSL3, ADAMTSL4, ADAMTSL5, ADAP1, ADAP2, ADAR, ADARB1, ADARB2, ADAT1, ADAT2,
ADAT3, ADCK1, ADCK2, ADCK5, ADCY1, ADCY10, ADCY3, ADCY4, ADCY5, ADCY6, ADCY7, ADCY8, ADCY9, ADCYAP1, ADCYAP1R1, ADD1, ADD2, ADD3, ADGB, ADGRA1, ADGRA2, ADGRA3, ADGRB1, ADGRB2, ADGRB3,
ADGRD1, ADGRE1, ADGRE2, ADGRE3, ADGRE5, ADGRF1, ADGRF2P, ADGRF3, ADGRF4, ADGRG1, ADGRG2, ADGRG3, ADGRG5, ADGRG6, ADGRG7, ADGRL1, ADGRL2, ADGRL3, ADGRL4, ADGRV1, ADH1B, ADH5, ADH7, ADHFE1, ADI1,
ADIG, ADIPOR1, ADIPOR2, ADIRF, ADISSP, ADK, ADM, ADM2, ADM5, ADNP, ADNP2, ADO, ADORA1, ADORA2A, ADORA3, ADPGK, ADPRH, ADPRHL1, ADPRM, ADPRS, ADRA1A, ADRA1D, ADRA2A, ADRA2B, ADRA2C,
ADRB1, ADRB2, ADRB3, ADRM1, ADSL, ADSS1, ADSS2, ADTRP, AEBP2, AEN, AFAP1, AFAP1L1, AFAP1L2, AFDN, AFF1, AFF3, AFF4, AFG1L, AFG2A, AFG2B, AFG3L2, AFM, AFMID, AFTPH, AGA,
AGAP2, AGAP3, AGAP4, AGAP6, AGBL1, AGBL2, AGBL3, AGBL4, AGBL5, AGER, AGFG1, AGFG2, AGGF1, AGK, AGL, AGMAT, AGO1, AGO2, AGO3, AGO4, AGPAT1, AGPAT2, AGPAT3, AGPAT4, AGPAT5,
AGPS, AGR2, AGRN, AGT, AGTPBP1, AGTRAP, AGXT, AHCTF1, AHCY, AHCYL1, AHCYL2, AHDC1, AHI1, AHNAK, AHNAK2, AHR, AHRR, AHSA1, AHSA2P, AHSG, AHSP, AIDA, AIF1, AIF1L, AIFM1,
AIFM2, AIFM3, AIG1, AIM2, AIMP1, AIMP2, AIP, AIPL1, AIRE, AIRIM, AJM1, AJUBA, AK1, AK2, AK3, AK4, AK5, AK6, AK7, AK8, AK9, AKAIN1, AKAP1, AKAP10, AKAP11,
AKAP12, AKAP13, AKAP17A, AKAP19, AKAP3, AKAP5, AKAP6, AKAP7, AKAP8, AKAP8L, AKAP9, AKIP1, AKIRIN1, AKIRIN2, AKNA, AKNAD1, AKR1A1, AKR1B1, AKR1B10, AKR1B15, AKR1C1, AKR1C2, AKR1C4, AKR1D1, AKR1E2,
AKR7A2, AKT1, AKT1S1, AKT2, AKT3, AKTIP, ALAD, ALAS1, ALAS2, ALCAM, ALDH16A1, ALDH18A1, ALDH1A2, ALDH1A3, ALDH1B1, ALDH1L1, ALDH2, ALDH3A1, ALDH3A2, ALDH3B1, ALDH3B2, ALDH4A1, ALDH5A1, ALDH6A1, ALDH7A1,
ALDH9A1, ALDOA, ALDOC, ALG1, ALG10, ALG10B, ALG11, ALG12, ALG13, ALG14, ALG1L1P, ALG1L2, ALG2, ALG3, ALG5, ALG6, ALG8, ALG9, ALK, ALKAL1, ALKBH1, ALKBH2, ALKBH3, ALKBH4, ALKBH5,
ALKBH6, ALKBH7, ALKBH8, ALMS1, ALOX12B, ALOX5, ALOX5AP, ALOXE3, ALPK1, ALPL, ALS2, ALS2CL, ALX4, ALYREF, AMACR, AMBP, AMBRA1, AMD1, AMDHD1, AMDHD2, AMER1, AMER2, AMFR, AMH, AMIGO1,
AMIGO2, AMIGO3, AMMECR1, AMMECR1L, AMN, AMN1, AMOT, AMOTL1, AMOTL2, AMPD2, AMPD3, AMT, AMY2B, AMZ1, AMZ2, ANAPC1, ANAPC10, ANAPC11, ANAPC13, ANAPC15, ANAPC16, ANAPC2, ANAPC4, ANAPC5, ANAPC7,
ANG, ANGEL1, ANGEL2, ANGPT1, ANGPT2, ANGPT4, ANGPTL1, ANGPTL2, ANGPTL4, ANGPTL6, ANGPTL8, ANK1, ANK2, ANK3, ANKAR, ANKDD1A, ANKDD1B, ANKEF1, ANKFN1, ANKFY1, ANKH, ANKHD1, ANKHD1-EIF4EBP3, ANKIB1, ANKLE1,
ANKLE2, ANKMY1, ANKMY2, ANKRA2, ANKRD1, ANKRD10, ANKRD11, ANKRD12, ANKRD13A, ANKRD13B, ANKRD13C, ANKRD13C-DT, ANKRD13D, ANKRD16, ANKRD17, ANKRD18A, ANKRD18B, ANKRD2, ANKRD20A3P, ANKRD20A4P, ANKRD22, ANKRD23, ANKRD24, ANKRD26, ANKRD27,
ANKRD28, ANKRD29, ANKRD30BL, ANKRD31, ANKRD33, ANKRD33B, ANKRD34A, ANKRD36, ANKRD36B, ANKRD36C, ANKRD37, ANKRD39, ANKRD40, ANKRD40CL, ANKRD42, ANKRD44, ANKRD45, ANKRD46, ANKRD49, ANKRD50, ANKRD52, ANKRD53, ANKRD54, ANKRD55, ANKRD6,
ANKRD63, ANKRD66, ANKRD7, ANKRD9, ANKS1A, ANKS1B, ANKS3, ANKS4B, ANKS6, ANKUB1, ANKZF1, ANLN, ANO1, ANO10, ANO2, ANO3, ANO4, ANO5, ANO6, ANO7, ANO8, ANO9, ANP32A, ANP32B, ANP32D,
ANP32E, ANPEP, ANTKMT, ANTXR1, ANTXR2, ANTXRL, ANXA1, ANXA11, ANXA2, ANXA2R, ANXA3, ANXA4, ANXA5, ANXA6, ANXA7, ANXA9, AOAH, AOPEP, AOX1, AP1AR, AP1B1, AP1G1, AP1G2, AP1M1, AP1M2,
AP1S1, AP1S2, AP1S3, AP2A1, AP2A2, AP2B1, AP2M1, AP2S1, AP3B1, AP3B2, AP3D1, AP3M1, AP3M2, AP3S1, AP3S2, AP4B1, AP4E1, AP4M1, AP4S1, AP5B1, AP5M1, AP5S1, AP5Z1, APAF1, APBA1,
APBA2, APBA3, APBB1, APBB1IP, APBB2, APBB3, APC, APC2, APEH, APELA, APEX1, APEX2, APH1A, APH1B, API5, APIP, APLF, APLNR, APLP1, APLP2, APMAP, APOA1, APOA2, APOA5, APOBEC1,
APOBEC2, APOBEC3A, APOBEC3B, APOBEC3C, APOBEC3D, APOBEC3G, APOBEC3H, APOBEC4, APOBR, APOC1, APOC2, APOC3, APOC4, APOE, APOF, APOH, APOL1, APOL2, APOL3, APOL4, APOL6, APOLD1, APOM, APOO, APOOL,
APP, APPBP2, APPL1, APPL2, APRT, APTX, AQP1, AQP10, AQP3, AQP5, AQP6, AQP7, AQP8, AQP9, AQR, AR, ARAF, ARAP1, ARAP2, ARAP3, ARB2A, ARC, ARCN1, AREG, AREL1,
ARF1, ARF3, ARF4, ARF5, ARF6, ARFGAP1, ARFGAP2, ARFGAP3, ARFGEF1, ARFGEF2, ARFGEF3, ARFIP1, ARFIP2, ARFRP1, ARG1, ARG2, ARGLU1, ARHGAP1, ARHGAP10, ARHGAP11A, ARHGAP11B, ARHGAP12, ARHGAP15, ARHGAP17, ARHGAP18,
ARHGAP19, ARHGAP20, ARHGAP21, ARHGAP22, ARHGAP23, ARHGAP24, ARHGAP25, ARHGAP26, ARHGAP27, ARHGAP28, ARHGAP29, ARHGAP30, ARHGAP31, ARHGAP32, ARHGAP33, ARHGAP39, ARHGAP4, ARHGAP40, ARHGAP42, ARHGAP44, ARHGAP45, ARHGAP5, ARHGAP6, ARHGAP8, ARHGAP9,
ARHGDIA, ARHGDIB, ARHGDIG, ARHGEF1, ARHGEF10, ARHGEF10L, ARHGEF11, ARHGEF12, ARHGEF15, ARHGEF16, ARHGEF17, ARHGEF18, ARHGEF19, ARHGEF2, ARHGEF26, ARHGEF28, ARHGEF3, ARHGEF33, ARHGEF37, ARHGEF38, ARHGEF4, ARHGEF40, ARHGEF7, ARHGEF9, ARID1A,
ARID1B, ARID2, ARID3A, ARID3B, ARID3C, ARID4A, ARID4B, ARID5A, ARID5B, ARIH1, ARIH2, ARIH2OS, ARK2C, ARK2N, ARL1, ARL10, ARL11, ARL13B, ARL14, ARL14EP, ARL15, ARL16, ARL17A, ARL2, ARL2-SNX15,
ARL2BP, ARL3, ARL4A, ARL4D, ARL5A, ARL5B, ARL5C, ARL6, ARL6IP1, ARL6IP4, ARL6IP5, ARL6IP6, ARL8A, ARL8B, ARLN, ARMC1, ARMC10, ARMC12, ARMC2, ARMC3, ARMC5, ARMC6, ARMC7, ARMC8, ARMC9,
ARMCX1, ARMCX2, ARMCX3, ARMCX4, ARMCX5, ARMCX6, ARMH1, ARMH3, ARMH4, ARNT, ARNT2, ARPC1A, ARPC1B, ARPC2, ARPC3, ARPC4, ARPC4-TTLL3, ARPC5, ARPC5L, ARPIN, ARPIN-AP3S2, ARPP19, ARPP21, ARRB1, ARRB2,
ARRDC1, ARRDC2, ARRDC3, ARRDC4, ARRDC5, ARSA, ARSB, ARSD, ARSG, ARSI, ARSJ, ARSK, ART4, ART5, ARTN, ARV1, ARVCF, ARX, AS3MT, ASAH1, ASAH2, ASAH2B, ASAP1, ASAP2, ASAP3,
ASB1, ASB13, ASB16, ASB2, ASB3, ASB4, ASB5, ASB6, ASB7, ASB8, ASB9, ASCC1, ASCC2, ASCC3, ASCL2, ASCL4, ASDURF, ASF1A, ASF1B, ASGR1, ASGR2, ASH1L, ASH2L, ASIC1, ASIC3,
ASIC4, ASL, ASMTL, ASNS, ASNSD1, ASPG, ASPH, ASPHD1, ASPHD2, ASPM, ASPNAT, ASPSCR1, ASRGL1, ASS1, ASTE1, ASTL, ASTN1, ASTN2, ASXL1, ASXL2, ASXL3, ATAD1, ATAD2, ATAD2B, ATAD3A,
ATAD3B, ATAD5, ATAT1, ATCAY, ATE1, ATF1, ATF2, ATF3, ATF4, ATF5, ATF6, ATF6B, ATF7, ATF7-NPFF, ATF7IP, ATF7IP2, ATG10, ATG101, ATG12, ATG13, ATG14, ATG16L1, ATG16L2, ATG2A, ATG2B,
ATG3, ATG4A, ATG4B, ATG4C, ATG4D, ATG5, ATG7, ATG9A, ATG9B, ATIC, ATL1, ATL2, ATL3, ATM, ATMIN, ATN1, ATOH1, ATOH8, ATOSA, ATOSB, ATOX1, ATP10D, ATP11A, ATP11B, ATP11C,
ATP12A, ATP13A1, ATP13A2, ATP13A3, ATP13A4, ATP13A5, ATP1A1, ATP1A3, ATP1A4, ATP1B1, ATP1B2, ATP1B3, ATP23, ATP2A1, ATP2A2, ATP2A3, ATP2B1, ATP2B2, ATP2B4, ATP2C1, ATP2C2, ATP5F1A, ATP5F1B, ATP5F1C, ATP5F1D,
ATP5F1E, ATP5IF1, ATP5MC1, ATP5MC2, ATP5MC3, ATP5ME, ATP5MF, ATP5MF-PTCD1, ATP5MG, ATP5MJ, ATP5MK, ATP5PB, ATP5PD, ATP5PF, ATP5PO, ATP6AP1, ATP6AP1L, ATP6AP2, ATP6V0A1, ATP6V0A2, ATP6V0B, ATP6V0C, ATP6V0D1, ATP6V0E1, ATP6V0E2,
ATP6V1A, ATP6V1B1, ATP6V1B2, ATP6V1C1, ATP6V1C2, ATP6V1D, ATP6V1E1, ATP6V1E2, ATP6V1F, ATP6V1G1, ATP6V1G2, ATP6V1G2-DDX39B, ATP6V1H, ATP7A, ATP7B, ATP8A1, ATP8A2, ATP8B1, ATP8B2, ATP8B3, ATP8B4, ATP9A, ATP9B, ATPAF1, ATPAF2,
ATPSCKMT, ATR, ATRAID, ATRIP, ATRN, ATRNL1, ATRX, ATXN1, ATXN10, ATXN1L, ATXN2, ATXN2L, ATXN3, ATXN7, ATXN7L1, ATXN7L2, ATXN7L3, ATXN7L3B, AUH, AUNIP, AUP1, AURKA, AURKAIP1, AURKB, AUTS2,
AVEN, AVIL, AVL9, AVPI1, AVPR1A, AVPR1B, AVPR2, AXDND1, AXIN1, AXIN2, AXL, AZGP1, AZI2, AZIN1, AZIN2, AZU1, B2M, B3GALNT1, B3GALNT2, B3GALT2, B3GALT4, B3GALT5, B3GALT6, B3GAT1, B3GAT3,
B3GLCT, B3GNT2, B3GNT3, B3GNT4, B3GNT5, B3GNT6, B3GNT7, B3GNT8, B3GNT9, B4GALNT1, B4GALT1, B4GALT2, B4GALT3, B4GALT4, B4GALT5, B4GALT6, B4GALT7, B4GAT1, B9D1, B9D2, BAALC, BAAT, BABAM1, BABAM2, BACE1,
BACE2, BACH1, BACH2, BAD, BAG1, BAG2, BAG3, BAG4, BAG5, BAG6, BAHCC1, BAHD1, BAIAP2, BAIAP2L1, BAIAP2L2, BAIAP3, BAK1, BAMBI, BANF1, BANK1, BANP, BAP1, BAP18, BARHL1, BARHL2,
BARX2, BASP1, BATF, BATF2, BATF3, BAX, BAZ1A, BAZ1B, BAZ2A, BAZ2B, BBC3, BBIP1, BBLN, BBOF1, BBOX1, BBS1, BBS10, BBS12, BBS2, BBS4, BBS5, BBS7, BBS9, BBX, BCAM,
BCAN, BCAP29, BCAP31, BCAR1, BCAR3, BCAS2, BCAS3, BCAS4, BCAT1, BCAT2, BCCIP, BCDIN3D, BCHE, BCKDHA, BCKDHB, BCKDK, BCL10, BCL11A, BCL11B, BCL2, BCL2A1, BCL2L1, BCL2L11, BCL2L12, BCL2L13,
BCL2L14, BCL2L2, BCL3, BCL6, BCL6B, BCL7A, BCL7B, BCL7C, BCL9, BCL9L, BCLAF1, BCO1, BCO2, BCOR, BCORL1, BCR, BCS1L, BDH1, BDH2, BDKRB1, BDKRB2, BDNF, BDP1, BECN1, BEGAIN,
BEND3, BEND4, BEND5, BEND6, BEST1, BEST2, BEST3, BET1, BET1L, BEX1, BEX3, BEX4, BFAR, BFSP1, BFSP2, BGN, BHLHA15, BHLHE22, BHLHE23, BHLHE40, BHLHE41, BHMT, BICC1, BICD1, BICD2,
BICDL1, BICDL2, BICRA, BICRAL, BID, BIK, BIN1, BIN2, BIN3, BIRC2, BIRC3, BIRC5, BIRC6, BIVM, BIVM-ERCC5, BKGD, BLACE, BLCAP, BLM, BLMH, BLNK, BLOC1S1, BLOC1S2, BLOC1S3, BLOC1S4,
BLOC1S5, BLOC1S5-TXNDC5, BLOC1S6, BLTP1, BLTP2, BLTP3A, BLTP3B, BLVRA, BLVRB, BLZF1, BMAL1, BMAL2, BMERB1, BMF, BMI1, BMP1, BMP15, BMP2K, BMP3, BMP4, BMP5, BMP6, BMP7, BMP8A, BMP8B,
BMPER, BMPR1A, BMPR1B, BMPR2, BMS1, BMX, BNC1, BNC2, BNIP1, BNIP2, BNIP3, BNIP3L, BNIPL, BOD1, BOD1L1, BOLA1, BOLA3, BOLL, BOP1, BORA, BORCS5, BORCS6, BORCS7, BORCS7-ASMT, BORCS8,
BPGM, BPHL, BPI, BPIFB1, BPIFB3, BPIFB6, BPIFC, BPNT1, BPNT2, BPTF, BRAF, BRAP, BRAT1, BRCA1, BRCA2, BRCC3, BRD10, BRD2, BRD3, BRD3OS, BRD4, BRD7, BRD8, BRD9, BRDT,
BRF1, BRF2, BRI3, BRI3BP, BRICD5, BRINP1, BRINP2, BRINP3, BRIP1, BRIX1, BRK1, BRME1, BRMS1, BRMS1L, BROX, BRPF1, BRPF3, BRSK1, BRSK2, BRWD1, BRWD3, BSCL2, BSDC1, BSG, BSN,
BSND, BSPRY, BST1, BST2, BSX, BTAF1, BTBD1, BTBD10, BTBD19, BTBD2, BTBD3, BTBD6, BTBD7, BTBD8, BTBD9, BTD, BTF3, BTF3L4, BTG1, BTG2, BTG3, BTG4, BTK, BTN1A1, BTN2A1,
BTN2A2, BTN3A1, BTN3A2, BTN3A3, BTNL2, BTNL9, BTRC, BUB1, BUB1B, BUB3, BUD13, BUD23, BUD31, BYSL, BZW1, BZW2, C10orf143, C10orf55, C10orf67, C10orf90, C11orf16, C11orf21, C11orf24, C11orf52, C11orf65,
C11orf68, C11orf71, C11orf86, C11orf91, C11orf96, C11orf97, C11orf98, C12orf42, C12orf43, C12orf57, C12orf60, C12orf76, C13orf46, C14orf119, C14orf180, C14orf39, C14orf93, C15orf40, C15orf61, C15orf62, C16orf46, C16orf54, C16orf86, C16orf89, C16orf95,
C17orf100, C17orf113, C17orf58, C17orf67, C17orf75, C17orf78, C18orf21, C18orf32, C18orf54, C19orf12, C19orf25, C19orf38, C19orf44, C19orf47, C19orf48P, C19orf53, C19orf73, C19orf81, C19orf84, C1D, C1GALT1, C1GALT1C1, C1GALT1C1L, C1orf105, C1orf116,
C1orf122, C1orf141, C1orf159, C1orf162, C1orf167, C1orf174, C1orf21, C1orf210, C1orf216, C1orf226, C1orf232, C1orf35, C1orf50, C1orf52, C1orf53, C1orf54, C1orf56, C1orf74, C1orf94, C1QB, C1QBP, C1QC, C1QL2, C1QL4, C1QTNF1,
C1QTNF12, C1QTNF2, C1QTNF3, C1QTNF4, C1QTNF5, C1QTNF6, C1QTNF8, C1R, C1RL, C2, C20orf141, C20orf144, C20orf203, C20orf204, C20orf96, C21orf58, C21orf91, C22orf23, C22orf39, C22orf46P, C2CD2, C2CD2L, C2CD3, C2CD4A, C2CD4C,
C2CD5, C2orf15, C2orf42, C2orf68, C2orf69, C2orf72, C2orf76, C2orf78, C2orf80, C2orf81, C2orf92, C3, C3AR1, C3orf18, C3orf38, C3orf49, C3orf52, C3orf62, C3orf70, C3orf80, C3orf86P, C4BPA, C4BPB, C4orf33, C4orf36,
C4orf46, C4orf50, C5, C5AR1, C5AR2, C5orf15, C5orf22, C5orf24, C5orf34, C5orf47, C5orf52, C5orf63, C5orf67, C6, C6orf118, C6orf120, C6orf132, C6orf136, C6orf141, C6orf47, C6orf52, C6orf58, C6orf62, C6orf89, C7,
C7orf25, C7orf57, C8A, C8G, C8orf33, C8orf34, C8orf44, C8orf48, C8orf58, C8orf74, C8orf76, C8orf82, C8orf88, C8orf89, C9, C9orf40, C9orf43, C9orf72, C9orf78, C9orf85, CA1, CA11, CA12, CA13, CA14,
CA2, CA3, CA4, CA5A, CA5B, CA6, CA8, CA9, CAAP1, CAB39, CAB39L, CABCOCO1, CABIN1, CABLES1, CABLES2, CABP1, CABYR, CACFD1, CACHD1, CACNA1A, CACNA1E, CACNA1F, CACNA1G, CACNA1I, CACNA1S,
CACNA2D1, CACNA2D4, CACNB1, CACNB3, CACNB4, CACNG2, CACNG4, CACNG5, CACNG6, CACNG7, CACTIN, CACUL1, CACYBP, CAD, CADM1, CADM2, CADM4, CADPS, CADPS2, CAGE1, CALB1, CALB2, CALCB, CALCOCO1, CALCOCO2,
CALCRL, CALD1, CALHM1, CALHM2, CALHM5, CALHM6, CALM1, CALM2, CALM3, CALML4, CALML5, CALR, CALR3, CALU, CALY, CAMK1, CAMK1D, CAMK2A, CAMK2B, CAMK2D, CAMK2G, CAMK2N1, CAMK4, CAMKK1, CAMKK2,
CAMKMT, CAMKV, CAMLG, CAMP, CAMSAP1, CAMSAP2, CAMSAP3, CAMTA1, CAMTA2, CAND1, CAND2, CANT1, CANX, CAP1, CAP2, CAPG, CAPN1, CAPN10, CAPN11, CAPN12, CAPN14, CAPN15, CAPN2, CAPN5, CAPN7,
CAPN8, CAPNS1, CAPNS2, CAPRIN1, CAPRIN2, CAPS, CAPS2, CAPSL, CAPZA1, CAPZA2, CAPZB, CARD10, CARD11, CARD14, CARD16, CARD19, CARD6, CARD8, CARF, CARHSP1, CARINH, CARM1, CARMIL1, CARMIL2, CARNMT1,
CARNS1, CARS1, CARS2, CARTPT, CASC3, CASD1, CASK, CASKIN1, CASKIN2, CASP1, CASP10, CASP14, CASP2, CASP3, CASP4, CASP5, CASP6, CASP7, CASP8, CASP9, CASS4, CAST, CASTOR1, CASTOR2, CASTOR3P,
CASZ1, CAT, CATIP, CATSPER1, CATSPER2, CATSPER4, CATSPERB, CATSPERD, CATSPERE, CATSPERG, CATSPERT, CATSPERZ, CAV1, CAVIN2, CBFA2T2, CBFA2T3, CBFB, CBL, CBLB, CBLC, CBLL1, CBLN1, CBLN2, CBLN3, CBR1,
CBR3, CBR4, CBX1, CBX2, CBX3, CBX4, CBX5, CBX6, CBX7, CBX8, CBY1, CBY3, CC2D1A, CC2D1B, CC2D2A, CC2D2B, CCAR1, CCAR2, CCBE1, CCDC102A, CCDC102B, CCDC106, CCDC107, CCDC110, CCDC112,
CCDC116, CCDC117, CCDC12, CCDC120, CCDC121, CCDC122, CCDC124, CCDC125, CCDC126, CCDC127, CCDC13, CCDC134, CCDC136, CCDC137, CCDC138, CCDC14, CCDC142, CCDC146, CCDC148, CCDC149, CCDC15, CCDC150, CCDC154, CCDC157, CCDC158,
CCDC159, CCDC163, CCDC167, CCDC169, CCDC170, CCDC171, CCDC174, CCDC175, CCDC177, CCDC179, CCDC18, CCDC180, CCDC181, CCDC183, CCDC184, CCDC186, CCDC187, CCDC188, CCDC191, CCDC192, CCDC194, CCDC22, CCDC24, CCDC25, CCDC28A,
CCDC28A-AS1, CCDC28B, CCDC3, CCDC30, CCDC32, CCDC33, CCDC34, CCDC38, CCDC39, CCDC40, CCDC42, CCDC43, CCDC47, CCDC50, CCDC51, CCDC57, CCDC59, CCDC6, CCDC60, CCDC61, CCDC63, CCDC66, CCDC69, CCDC7, CCDC71,
CCDC71L, CCDC74A, CCDC77, CCDC78, CCDC8, CCDC80, CCDC81, CCDC82, CCDC83, CCDC85A, CCDC85B, CCDC85C, CCDC86, CCDC87, CCDC88A, CCDC88B, CCDC88C, CCDC89, CCDC9, CCDC90B, CCDC91, CCDC92, CCDC93, CCDC97, CCDC9B,
CCER1, CCER2, CCHCR1, CCIN, CCKAR, CCL14, CCL15, CCL16, CCL17, CCL19, CCL2, CCL20, CCL21, CCL22, CCL24, CCL25, CCL26, CCL27, CCL28, CCL3, CCL3L1, CCL4, CCL4L1, CCM2, CCN1,
CCN2, CCN3, CCN4, CCN5, CCNA1, CCNA2, CCNB1, CCNB1IP1, CCNB2, CCNC, CCND1, CCND2, CCND3, CCNDBP1, CCNE1, CCNE2, CCNF, CCNG1, CCNG2, CCNH, CCNI, CCNI2, CCNJ, CCNJL, CCNK,
CCNL1, CCNL2, CCNO, CCNP, CCNT1, CCNT2, CCNY, CCNYL1, CCP110, CCPG1, CCR1, CCR10, CCR2, CCR4, CCR5, CCR7, CCR9, CCRL2, CCS, CCSAP, CCSER1, CCSER2, CCT2, CCT3, CCT4,
CCT5, CCT6A, CCT6B, CCT7, CCT8, CCZ1, CCZ1B, CD101, CD109, CD14, CD151, CD163, CD163L1, CD164, CD180, CD19, CD1C, CD1D, CD200, CD200R1, CD200R1L, CD209, CD22, CD226, CD24,
CD244, CD248, CD274, CD276, CD2AP, CD2BP2, CD300A, CD300H, CD300LB, CD300LD, CD300LF, CD300LG, CD320, CD33, CD34, CD36, CD37, CD38, CD3D, CD3E, CD4, CD40, CD44, CD46, CD47,
CD48, CD52, CD53, CD55, CD58, CD59, CD6, CD63, CD68, CD69, CD7, CD70, CD72, CD74, CD79A, CD79B, CD81, CD82, CD83, CD86, CD8A, CD9, CD93, CD99L2, CDA,
CDADC1, CDAN1, CDC123, CDC14A, CDC14B, CDC16, CDC20, CDC23, CDC25A, CDC25B, CDC25C, CDC26, CDC27, CDC34, CDC37, CDC37L1, CDC40, CDC42, CDC42BPA, CDC42BPB, CDC42BPG, CDC42EP2, CDC42EP3, CDC42EP4, CDC42EP5,
CDC42SE1, CDC42SE2, CDC45, CDC50A, CDC50B, CDC5L, CDC6, CDC7, CDC73, CDCA2, CDCA3, CDCA4, CDCA5, CDCA7, CDCA7L, CDCA8, CDCP1, CDH1, CDH10, CDH11, CDH13, CDH15, CDH16, CDH17, CDH18,
CDH2, CDH20, CDH23, CDH24, CDH26, CDH3, CDH5, CDH6, CDH7, CDH8, CDHR2, CDHR3, CDIN1, CDIP1, CDIPT, CDK1, CDK10, CDK11A, CDK11B, CDK12, CDK13, CDK14, CDK15, CDK16, CDK17,
CDK18, CDK19, CDK2, CDK20, CDK2AP1, CDK2AP2, CDK3, CDK4, CDK5, CDK5RAP1, CDK5RAP2, CDK5RAP3, CDK6, CDK7, CDK8, CDK9, CDKAL1, CDKL1, CDKL2, CDKL3, CDKL4, CDKL5, CDKN1A, CDKN1B, CDKN1C,
CDKN2A, CDKN2AIP, CDKN2B, CDKN2C, CDKN2D, CDKN3, CDNF, CDO1, CDON, CDPF1, CDR2, CDR2L, CDS1, CDS2, CDT1, CDV3, CDYL, CEACAM1, CEACAM16, CEACAM18, CEACAM19, CEACAM21, CEACAM3, CEACAM7, CEBPA,
CEBPB, CEBPD, CEBPE, CEBPG, CEBPZ, CEBPZOS, CECR2, CEL, CELA2A, CELA2B, CELF1, CELF2, CELF3, CELF4, CELF5, CELF6, CELSR1, CELSR2, CELSR3, CEMIP, CEMIP2, CEMP1, CENATAC, CEND1, CENPA,
CENPB, CENPBD1P, CENPC, CENPE, CENPF, CENPH, CENPI, CENPK, CENPL, CENPM, CENPN, CENPO, CENPP, CENPQ, CENPS, CENPS-CORT, CENPT, CENPU, CENPV, CENPVL3, CENPW, CENPX, CEP104, CEP112, CEP120,
CEP126, CEP128, CEP131, CEP135, CEP15, CEP152, CEP162, CEP164, CEP170, CEP170B, CEP19, CEP192, CEP20, CEP250, CEP290, CEP295, CEP295NL, CEP350, CEP41, CEP43, CEP44, CEP55, CEP57, CEP57L1, CEP63,
CEP68, CEP70, CEP72, CEP76, CEP78, CEP83, CEP85, CEP85L, CEP89, CEP95, CEP97, CEPT1, CERCAM, CERK, CERKL, CERS1, CERS2, CERS3, CERS4, CERS5, CERS6, CERT1, CES1, CES2, CES4A,
CETN2, CETN3, CFAP100, CFAP107, CFAP119, CFAP126, CFAP144, CFAP157, CFAP161, CFAP184, CFAP20, CFAP206, CFAP20DC, CFAP210, CFAP221, CFAP251, CFAP263, CFAP276, CFAP298, CFAP298-TCP10L, CFAP299, CFAP300, CFAP36, CFAP410, CFAP418,
CFAP43, CFAP45, CFAP46, CFAP47, CFAP52, CFAP53, CFAP54, CFAP57, CFAP58, CFAP61, CFAP65, CFAP68, CFAP69, CFAP70, CFAP73, CFAP74, CFAP90, CFAP91, CFAP92, CFAP96, CFAP97, CFAP97D1, CFAP97D2, CFAP99, CFB,
CFD, CFDP1, CFH, CFHR3, CFHR5, CFI, CFL1, CFL2, CFLAR, CFP, CFTR, CGAS, CGB1, CGB2, CGB7, CGGBP1, CGN, CGNL1, CGREF1, CGRRF1, CH25H, CHAC1, CHAC2, CHAD, CHADL,
CHAF1A, CHAF1B, CHAMP1, CHAT, CHCHD1, CHCHD10, CHCHD2, CHCHD3, CHCHD4, CHCHD5, CHCHD6, CHCHD7, CHCT1, CHD1, CHD1L, CHD2, CHD3, CHD4, CHD5, CHD6, CHD7, CHD8, CHD9, CHDH, CHEK1,
CHEK2, CHERP, CHFR, CHGA, CHGB, CHI3L1, CHI3L2, CHIA, CHIC2, CHID1, CHIT1, CHKA, CHKB, CHKB-CPT1B, CHL1, CHLSN, CHM, CHML, CHMP1A, CHMP1B, CHMP2A, CHMP2B, CHMP3, CHMP4A, CHMP4B,
CHMP4C, CHMP5, CHMP6, CHMP7, CHN1, CHN2, CHODL, CHORDC1, CHP1, CHP2, CHPF, CHPF2, CHPT1, CHRAC1, CHRD, CHRDL1, CHRDL2, CHRM1, CHRM2, CHRM3, CHRM4, CHRNA1, CHRNA10, CHRNA2, CHRNA3,
CHRNA4, CHRNA5, CHRNA6, CHRNA7, CHRNA9, CHRNB1, CHRNB2, CHRNB4, CHRNE, CHST10, CHST11, CHST12, CHST13, CHST15, CHST2, CHST3, CHST6, CHST8, CHSY1, CHSY3, CHTF18, CHTF8, CHTOP, CHUK, CHURC1,
CHURC1-FNTB, CIAO1, CIAO2A, CIAO2B, CIAO3, CIAPIN1, CIART, CIB1, CIB2, CIB3, CIB4, CIBAR1, CIBAR2, CIC, CIDEB, CIITA, CILK1, CILP, CILP2, CIMAP1B, CIMAP1C, CIMAP3, CIMIP2C, CIMIP4, CIMIP5,
CIMIP6, CINP, CIP2A, CIPC, CIRBP, CIROZ, CIRSR, CISD1, CISD2, CISD3, CISH, CIT, CITED1, CITED2, CITED4, CIZ1, CKAP2, CKAP2L, CKAP5, CKB, CKLF, CKLF-CMTM1, CKM, CKS1B, CKS2,
CLASP1, CLASP2, CLASRP, CLCA2, CLCA4, CLCC1, CLCF1, CLCN2, CLCN3, CLCN5, CLCN6, CLCN7, CLDN1, CLDN10, CLDN11, CLDN12, CLDN14, CLDN15, CLDN16, CLDN23, CLDN25, CLDN3, CLDN4, CLDN5, CLDN6,
CLDN7, CLDN8, CLDND1, CLDND2, CLEC10A, CLEC11A, CLEC12A, CLEC16A, CLEC17A, CLEC19A, CLEC2A, CLEC2B, CLEC2D, CLEC2L, CLEC3B, CLEC4A, CLEC4D, CLEC4G, CLEC4M, CLEC5A, CLEC7A, CLGN, CLHC1, CLIC1, CLIC4,
CLIC5, CLINT1, CLIP1, CLIP2, CLIP3, CLIP4, CLK1, CLK2, CLK3, CLK4, CLLU1-AS1, CLMB, CLMN, CLMP, CLN3, CLN5, CLN6, CLN8, CLNK, CLNS1A, CLOCK, CLP1, CLPB, CLPP, CLPSL1,
CLPSL2, CLPTM1, CLPTM1L, CLPX, CLSPN, CLSTN1, CLSTN2, CLSTN3, CLTA, CLTB, CLTC, CLTCL1, CLU, CLUH, CLUL1, CLVS1, CLXN, CLYBL, CMA1, CMAS, CMBL, CMC1, CMC2, CMC4, CMIP,
CMKLR1, CMKLR2, CMPK1, CMPK2, CMSS1, CMTM2, CMTM3, CMTM4, CMTM5, CMTM6, CMTM7, CMTM8, CMTR1, CMTR2, CMYA5, CNBD1, CNBD2, CNBP, CNDP2, CNEP1R1, CNFN, CNGA1, CNGA3, CNGA4, CNGB1,
CNGB3, CNIH1, CNIH2, CNIH3, CNIH4, CNKSR1, CNKSR3, CNN1, CNN2, CNN3, CNNM1, CNNM2, CNNM3, CNNM4, CNOT1, CNOT10, CNOT11, CNOT12, CNOT2, CNOT3, CNOT4, CNOT6, CNOT6L, CNOT7, CNOT8,
CNOT9, CNP, CNPPD1, CNPY1, CNPY2, CNPY3, CNPY4, CNR1, CNR2, CNRIP1, CNST, CNTD1, CNTFR, CNTLN, CNTN1, CNTN2, CNTN3, CNTN4, CNTN5, CNTNAP1, CNTNAP2, CNTNAP4, CNTNAP5, CNTRL, CNTROB,
COA1, COA3, COA4, COA5, COA6, COA7, COA8, COASY, COBL, COBLL1, COCH, COG1, COG2, COG3, COG4, COG5, COG6, COG7, COG8, COIL, COL11A1, COL12A1, COL13A1, COL14A1, COL15A1,
COL16A1, COL17A1, COL18A1, COL19A1, COL1A1, COL22A1, COL23A1, COL24A1, COL25A1, COL26A1, COL27A1, COL2A1, COL3A1, COL4A1, COL4A2, COL4A3, COL4A5, COL4A6, COL5A1, COL6A1, COL6A2, COL6A5, COL6A6, COL7A1, COL8A2,
COL9A2, COL9A3, COLEC10, COLEC11, COLGALT1, COLGALT2, COLQ, COMMD1, COMMD10, COMMD2, COMMD3, COMMD3-BMI1, COMMD4, COMMD5, COMMD6, COMMD7, COMMD8, COMMD9, COMP, COMT, COMTD1, COP1, COPA, COPB1, COPB2,
COPE, COPG1, COPG2, COPRS, COPS2, COPS3, COPS4, COPS5, COPS6, COPS7A, COPS7B, COPS8, COPS9, COPZ1, COPZ2, COQ10A, COQ10B, COQ2, COQ3, COQ4, COQ5, COQ6, COQ7, COQ8A, COQ8B,
COQ9, CORO1A, CORO1B, CORO1C, CORO2A, CORO2B, CORO6, CORO7, CORO7-PAM16, COTL1, COX10, COX11, COX14, COX15, COX16, COX17, COX18, COX19, COX20, COX4I1, COX5A, COX5B, COX6A1, COX6A2, COX6B1,
COX6B2, COX6C, COX7A2, COX7A2L, COX7B, COX7C, COX8A, COXFA4, COXFA4L2, COXFA4L3, CP, CPA1, CPA3, CPA4, CPA5, CPAMD8, CPAP, CPB1, CPB2, CPD, CPE, CPEB1, CPEB2, CPEB3, CPEB4,
CPED1, CPLANE1, CPLANE2, CPLX1, CPLX2, CPM, CPNE1, CPNE2, CPNE3, CPNE4, CPNE5, CPNE7, CPNE8, CPNE9, CPOX, CPPED1, CPQ, CPS1, CPSF1, CPSF2, CPSF3, CPSF4, CPSF4L, CPSF6, CPSF7,
CPT1A, CPT1C, CPT2, CPTP, CPVL, CPXM1, CPZ, CR1, CR1L, CR2, CRABP2, CRACD, CRACDL, CRACR2A, CRACR2B, CRADD, CRAMP1, CRAT, CRB1, CRB2, CRB3, CRBN, CRCP, CREB1, CREB3,
CREB3L1, CREB3L2, CREB3L3, CREB3L4, CREB5, CREBBP, CREBL2, CREBRF, CREBZF, CREG1, CREG2, CRELD1, CRELD2, CREM, CRHBP, CRHR1, CRIM1, CRIP1, CRIP2, CRIP3, CRIPAK, CRIPT, CRIPTO, CRISP1, CRISPLD1,
CRISPLD2, CRK, CRKL, CRLF1, CRLF3, CRLS1, CRMP1, CRNKL1, CRNN, CROCC, CROT, CRPPA, CRTAM, CRTAP, CRTC1, CRTC2, CRTC3, CRX, CRY1, CRY2, CRYAB, CRYBA2, CRYBA4, CRYBB1, CRYBG1,
CRYBG2, CRYBG3, CRYGC, CRYGN, CRYGS, CRYL1, CRYM, CRYZ, CRYZL1, CS, CSAD, CSAG1, CSDE1, CSE1L, CSF1R, CSF2, CSF2RA, CSF2RB, CSF3R, CSGALNACT1, CSGALNACT2, CSH1, CSHL1, CSK, CSKMT,
CSMD1, CSMD2, CSMD3, CSNK1A1, CSNK1D, CSNK1E, CSNK1G1, CSNK1G2, CSNK1G3, CSNK2A1, CSNK2A2, CSNK2B, CSPG4, CSPG5, CSPP1, CSRNP1, CSRNP2, CSRNP3, CSRP1, CST3, CST6, CST7, CST9L, CSTA, CSTB

Transcription factor: KDM1A (lysine demethylase 1A)
